Organism: Homo sapiens
Source: Enrichr library lncHUB lncRNA Co-Expression
Set type: genes whose expression correlates most with the named gene across public RNA-seq samples
Resource: https://amp.pharm.mssm.edu/lnchub/

Genes (100):
ABHD18, ADGRE2, AGO3, ANKAR, ANKRD36, ANKRD36B, ANKRD61, ARID1B, ARL17A, ARL17B, ARRDC5, ATAD2B, ATAD5, ATP8B4, ATRX, ATXN3, BAZ2B, BDP1, BTBD18, C11orf21, C6orf163, CARD8, CCDC200, CEP152, CNTRL,
DCLRE1C, DOCK5, EBLN2, FAM186B, FNBP4, GAPT, GCNT7, HELB, HELZ, HMBOX1, INO80D, ITGA4, KANSL1, KMT2A, KMT2D, LCOR, LRRC37A, LRRC37A2, MDM4, MIS18BP1, MPHOSPH9, NCOR1, NFE2, NKTR, NPIPB5,
NPIPB6, NPIPB8, NPIPB9, NUTM2G, OCLM, OGT, PHIP, PIAS1, PNISR, POU2F1, POU5F2, PROX2, RBM25, RBM26, RC3H1, RPA4, RPAP2, RSKR, S100Z, SMG1, SPDYE1, SPDYE16, SPDYE2, SPDYE21, SPDYE2B,
SPDYE5, SPDYE6, SPDYE8, SPDYE9, SPN, SREK1, TEC, TET2, TEX52, TMPPE, TNRC6B, TSSK4, TUT4, TYW5, VPS13C, ZMYM6, ZNF141, ZNF169, ZNF207, ZNF26, ZNF326, ZNF506, ZNF70, ZNF808, ZNF852

Gene set: INTS9-AS1
